Organism: Gallus gallus
Source: Gene Ontology annotations
Aspect: biological process
Evidence codes: IEA electronic annotation

Genes annotated directly (3):
- CPLX2 (complexin 2): involved in, IEA
- EPHB2 (EPH receptor B2): involved in, IEA
- NEUROD2 (neuronal differentiation 2): involved in, IEA

GO term: positive regulation of synaptic plasticity
A process that increases synaptic plasticity, the ability of synapses to change as circumstances require. They may alter function, such as increasing or decreasing their sensitivity, or they may increase or decrease in actual numbers.
Identifier: GO:0031915
Synonyms: up regulation of synaptic plasticity; up-regulation of synaptic plasticity; upregulation of synaptic plasticity
Parent terms: is a regulation of synaptic plasticity
